Organism: Xenopus tropicalis
Source: Alliance of Genome Resources disease annotations
Evidence codes: IEA electronic annotation

Associated genes (1):
- gbe1 (glucan (1,4-alpha-), branching enzyme 1): implicated via orthology, IEA based on GBE1 (Hsa), GLC3 (Sce), Gbe1 (Mmu)

Disease: glycogen storage disease IV
A glycogen storage disease that has material basis in homozygous or compound heterozygous mutation in the GBE1 gene, which encodes the glycogen branching enzyme, on chromosome 3p12.
Identifier: DOID:2750
Synonyms: amylopectinoses; amylopectinosis; Andersen's Disease; Andersen Disease; Brancher deficiencies; Brancher Deficiency
Parent terms: is a autosomal recessive disease; is a glycogen storage disease
